# hypogonadotropic hypogonadism 19 with or without anosmia

Organism: Homo sapiens
Source: GenCC gene-disease validity submissions

Genes (1):
- DUSP6 (dual specificity phosphatase 6): limited (autosomal dominant, Ambry Genetics); limited (autosomal dominant, Labcorp Genetics (formerly Invitae)) PMID:18753132 PMID:23643382; limited (autosomal dominant, PanelApp Australia) PMID:23643382

Identifier: MONDO:0014105
